Organism: Homo sapiens
Source: Gene Ontology annotations
Aspect: molecular function
Evidence codes: EXP inferred from experiment; IBA biological aspect of ancestor; IDA direct assay; IEA electronic annotation; TAS traceable author statement

Genes annotated directly (2):
- COASY (Coenzyme A synthase): enables, IDA PMID:11923312; IDA PMID:11994049; EXP PMID:24360804; TAS; 2 more
- DCAKD: enables, EXP PMID:11923312; IEA; IBA

GO term: dephospho-CoA kinase activity
Catalysis of the reaction: 3'-dephospho-CoA + ATP = ADP + CoA + 2 H+.
Identifier: GO:0004140
Parent terms: is a kinase activity; is a phosphotransferase activity, alcohol group as acceptor
